Organism: Homo sapiens
Source: miEAA, miRBase Seed family mature

microRNAs (1):
hsa-miR-512-5p

microRNA set: ACUCAGC
